Organism: Homo sapiens
Source: DIANA-TarBase v9

Targets supported by HITS-CLIP (984):
SLC25A43, VPS35, XPO7, MED24, DTX2, ATP5PO, ZNF485, STIL, KDM2B, PLEKHA7, CD46, UHMK1, IQGAP1, CELSR2, PDCD6IP, ERLIN1, ENSG00000269403, RCC2, DCP2, NAA25, ZNF43, NFE2L2, TBX2, MBD5, GXYLT1,
ENSG00000273398, CYRIB, LATS2, WDR43, PHC3, SYNCRIP, GEMIN4, ATXN7, FASTKD4, REEP4, SPTAN1, SCYL2, PAPOLG, KPNB1, FAF2, KMT2A, GLYR1, DHX16, MIMS1, PSMC4, EML4, ZNF362, TNPO1, VRK2, SMC5,
ABHD2, CCNB1, PHIP, GAPVD1, AGAP3, RTL8C, SRSF2, NNT, TPR, NIPAL2, MSL1, TIMP1, ZNF408, MORF4L2, LARP1, SIVA1, IQSEC2, TBCC, FOXO3B, TRIM66, HNRNPUL2, ZNF267, ZNF253, ENY2, RANBP6,
CPT1B, LCORL, ENSG00000249209, MOAP1, GGA3, SPTLC2, ESD, PUM2, RBM14-RBM4, SEMA4C, TPT1, ADIPOR2, THEM6, TOP1, ATXN7L3B, SLC35A4, ZNF436, NCOA2, ADK, PSEN1, MRPL16, BOLA1, COPA, TSC22D1, HMGB1,
GALNT1, ARID1A, PTPN1, NHP2, ZSWIM8, TUBB, NDUFA13, KLHL11, MCPH1, APOO, RFTN1, WNK1, BRD4, RBM25, VARS2, SHMT1, BAG4, JADE2, NCBP2, COX6C, ECPAS, RPL29, RLF, RAB10, DSCAM,
TTLL5, TFDP2, SLC66A3, ACER2, SCAF4, PDS5B, POU2F1, KBTBD8, COG5, ZNF486, PIAS1, SPIN1, PUM3, PURB, ZNF727, TMEM178B, HCFC1, BRD2, BAZ2A, CLEC11A, CACHD1, TEAD1, KDM6A, SH3BP5, APC,
ROBO1, SLC8B1, MARVELD2, ZNF257, CPSF6, ENTPD4, MYOF, HIPK1, MT-ND5, ACLY, HMCN1, DYNC1H1, DHDDS, YWHAZ, ITPRID2, PPP1R3D, FBH1, UPF2, CFAP20, FOXK2, APP, CYFIP1, ANKRD28, ADNP2, UBN2,
ZNF99, ZNF430, LMAN2L, IBTK, ZNF732, EZH1, PRRC2C, MBNL1, VMA21, RNPEP, TNFRSF25, AARS1, MYO9A, ACIN1, ZNF254, BLTP3A, PIAS4, FHIP2A, ZCCHC14, GLCCI1, GAS2L1, APPBP2, FLII, ENOPH1, ACTR1B,
SEPHS2, POLR1A, BBX, KDM5B, UBE2Q1, DYNLL2, LRRC45, CERT1, BLZF1, RAB12, ESPL1, HIPK3, ING5, BCL9L, MYO1B, ACSS2, ARL8B, RRAGA, NR1D2, UBL7, REL, ATXN1L, ZMYM2, PGM1, MSL2,
PIEZO1, KIF2C, EDC4, ZNF92, DEK, TOGARAM1, PEDS1, EEF2K, INPP5A, SCHIP1, USP38, CNOT1, RSRC2, MRPL51, HNRNPA0, E2F3, LSR, WAC, RAB1B, EP400, POGZ, JUN, VPS33A, EIF3L, UBA52,
ENSG00000256500, SF1, PCGF5, ABI2, FBXO11, GREB1, EHBP1, MTF2, ZNF527, ZNF708, SAMD15, ASCC1, MAPK6, PSMD2, FEM1C, CGRRF1, RBM12, SESN1, PREX1, CANT1, FAM168B, KCTD3, ACADSB, EXTL3, TLN1,
DNAJC1, MED22, KSR2, PIP4K2C, SHMT2, ZFP64, ZNF138, NISCH, FOXO3, PSMB1, TONSL, SLC6A8, TRAPPC2L, APBB2, SENP6, TMTC1, S1PR3, PDK3, KIF11, SPIRE2, MLLT1, SRM, ELOVL1, CNOT8, ALG3,
SYNE2, ENSG00000262526, MOCS3, SLC6A14, SLAIN2, DERPC, EFEMP1, DPYSL2, MYH10, FURIN, LUC7L2, ACTN1, SRRM2, MAP3K1, FIP1L1, ZFP91, TM9SF2, MTCL2, DDX24, RORC, THADA, GABARAP, CRTAP, GTF3C2, MTPN,
DCAF7, VTI1B, RNF40, RNF7, ZNF766, SEC23IP, NECTIN2, TRAK2, SERPINB5, IFNAR1, DENND4B, LCOR, ZFHX3, SNX7, NBR1, ZNF431, ZNF609, FMC1-LUC7L2, ZFAND5, LGR4, POLR1B, CLASP1, MED13, TKT, EP300,
MARK3, SIRT3, MAU2, LNX2, SIX4, HEATR6, XPR1, ZNF738, STAT1, ZNF729, DDI2, OAZ1, NOMO2, MYEF2, ITSN1, PMP22, SYTL2, FAM120A, MROH1, CFLAR, BEX3, PLK4, MRPS7, CREBBP, ADSS2,
REPIN1, ZNF32, UTRN, ZNF107, CMBL, FZD3, CTSH, BCORL1, EIF2AK1, CDK19, SGSM2, RAP2C, ANKRD52, SUCO, RPS10, ZNF8, COG3, SNX5, TRIB3, MAP4K4, LARP4, CD81, ACTG1, DPAGT1, TACSTD2,
SAMD4B, ZNF680, IFRD2, NACC2, CXCL12, BLTP2, HNRNPUL1, EIF5A, OGT, PSME4, ATXN2L, BOD1, ETNK1, MUC5AC, EIF3B, CHD4, CDSN, ZBTB12, MAZ, IQCJ-SCHIP1, ARAP1, MAPK14, PRKDC, FOXA1, FAR1,
HCN3, DYRK1A, NUP98, FRRS1, TP63, ZNF274, LRP5, SFT2D2, NSUN5, PABPC1, APPL1, CDC50B, ENSG00000261915, SMG7, RASA3, ADIPOR1, REXO1, SLC44A1, NFIB, MICOS13, FAABTP, ZNF841, ZNF681, SMARCD1, TSR3,
ZNF100, ALDH3B2, GSN, BCKDHA, ZBTB2, RBM19, CDK13, PPP4R3A, ITCH, SIAH2, CD164, CDC42BPB, DLGAP5, IDE, NSD3, CHTF8, IREB2, BCAP31, EEF1AKMT3, ZNF384, YTHDF1, SPTBN1, FBXO45, TGOLN2, ENSG00000271741,
SUPT5H, HIPK2, ZMYM6, MMS22L, PPM1E, TNPO2, ZNF737, BRPF3, SUSD6, YTHDC1, HSPH1, OBI1, UBQLN4, NFKB2, ID3, WDR20, TMEM238, PRPF6, RELA, PRPF38B, SOCS6, MUC5B, STRN4, NIPSNAP3A, PSMA7,
SMARCD2, RANBP2, NPTN, DLG5, ZNF626, NCAPD2, CLTC, CAND1, GIGYF1, CTH, STON2, TEX2, PPP1R8, ARPC3, SOCS4, GPRASP1, AGPAT3, ENSG00000283201, TTF2, CLPX, ZNF736, VPS26A, OXR1, NRBP1, ARCN1,
INTS1, TRA2B, RPS10-NUDT3, SLC22A5, TMC6, BRD8, UBAP2L, LTBR, DOK3, MAN2B1, TRMT112, ENSG00000261147, MYO15B, ERBB2, RBSN, ADAM10, USP12, RGPD2, MFN2, PLEKHM3, ARHGEF26, BRWD1, ESRP2, YWHAG, BRPF1,
FLNA, CHD2, BMPR2, VEZF1, PPP1R12B, ST20-MTHFS, ANKRD27, GCN1, ARHGAP35, DHCR24, DUSP16, ARID2, SPRED2, RC3H2, TOPBP1, NIPSNAP2, PSMG2, TOMM34, PUM1, GPRASP2, RREB1, CEP97, INPPL1, YWHAQ, TRAF7,
GNB1, ZNF148, IGFBP4, RPS6, ENSG00000258790, ZNF724, IRS1, HECTD4, AFF4, RTN2, PGBD4, CHRNA10, MT-CYB, RC3H1, PRRC2A, WASHC5, ROCK2, HIVEP2, PPP2R1A, VAV2, AIF1L, NDC80, CIC, COBLL1, PRRC1,
PPP1R10, TNPO3, NUMB, NT5DC2, PPM1A, ETFB, SERINC3, DCK, RYBP, NDUFA3, UBQLN1, TMEM143, NET1, NRAS, TTLL4, RTL6, CELF1, GJB2, ZNF679, FBP1, MRTFB, MAP7, ADAR, XPO6, EFHD2,
ELOVL5, TET3, DDX6, GBF1, GSPT1, ZNF595, ARPP19, ESR1, TSC2, MT-ND3, AFG3L2, U2SURP, TAB2, NBPF1, CCNA2, EIF2S2, SON, ATXN2, SEC31A, ZNF141, METRNL, TBL2, ENSG00000259529, MAPK13, EPC1,
SSH2, RACGAP1, KLHL42, MBD6, WDR62, HIBADH, INPP4A, ENSG00000258674, MET, PTPN4, PPFIA1, SMIM15, SPAG7, RRN3, MED14, ZDHHC5, SEC61A1, RPS6KB1, ASMTL, NAA15, MAPK1, ATP9A, SPECC1L-ADORA2A, VANGL1, CMIP,
TMEM60, ROMO1, MIDEAS, MAL2, ZBTB34, PEBP1, RNF114, DDHD2, SULF2, TAF10, ETF1, NOP53, ENSG00000288894, SEC22A, TUBA1A, ARMC8, TRIM28, NDFIP1, PRSS16, PIGV, PAN2, ZFR, CORO1C, CDC50A, GNA13,
SIPA1L2, RDH11, SMAD5, ZNF507, SLC25A17, GNAS, SYNGR1, DPP9, COPS7A, NUP160, NLRX1, E2F7, OGA, KMT2D, ZFP36L1, LMBR1, CTNND1, KAT6A, RPL27, MBTPS2, YWHAB, ARID5B, SCARB2, POLE, MTHFS,
DDR1, BAZ1B, SELENOF, ENSG00000256861, COL5A2, PSMA6, HPS3, USP54, SFN, USP9X, LCMT1, TMX2-CTNND1, YTHDF3, ANKIB1, RPS19, UTP20, SCD, ETFDH, ZNF664, PREPL, NR2C2, PRR14L, ZNF66, MYH9, FKBP3,
BLTP1, ALDH6A1, ZNF510, MT-CO1, BCAR1, AGAP2, EEF1A1, LRRFIP1, CAMK2N2, COPS2, ZNF716, MAP2K2, KLHL20, RPL37A, DHX8, PSMD7, PPFIBP1, SETD2, LASP1, MARS1, EMP2, THBS1, ZNF493, PTGFRN, ARIH1,
RAD50, MED13L, MAPKAPK5, METTL3, CIART, TRA2A, PMF1, PIP4K2A, FBXO28, CCNDBP1, CSE1L, MAP4K5, TNKS2, ENSG00000283515, RAI1, RAC1, ILF3, IPO7, PI4KB, EFTUD2, ODF2, ATP7A, VIPAS39, TUBB4B, TM7SF2,
ADGRL1, CPOX, SPECC1L, REEP5, PITRM1, MAP10, ZNF41, IPPK, ANKRD50, CSDE1, UBE2E1, IARS1, SQLE, KRT8, UBXN4, KLHL15, BIRC6, CTSB, TRIB1, ACTN4, DLX1, DOCK5, PIGB, AGO2, TRRAP,
LRRC41, PHF5A, UBQLN2, TMEM43, RAPGEF2, MTHFD1, HTT, USP24, RSPRY1, TCF7L2, RNF44, VIRMA, CHD1, ENAH, INO80D, TRAK1, EFR3A, USP34, PRP4K, CRTC2, MAGED2, PDGFB, CSTF1, RUVBL2, ACTR2,
TARBP1, R3HDM1, UBA1, IGF2R, SLC38A1, C17orf58, UBP1, BTBD7, GLB1, SRSF9, SEC16A, EGR1, ZNF142, AMMECR1L, ORC5, RBFOX2, NOTCH1, ADNP, CAMTA2, EIF5AL1, PNPLA2, SFXN2, HELZ, RPLP1, MCTS1,
LSS, PSME3IP1, PPP2R1B, SLC25A15, YY1AP1, EIF3E, USP5, ZFC3H1, NCKAP1, E2F8, YES1, DCP1A, KDM3B, ENTPD6, LRCH4, SMURF2, MN1, FBXO42, SDR42E1, HSP90AB1, ATF6, SHANK2, BCOR, RHOBTB3, RALGPS2,
ENSG00000289720, GATA3, ADAMTS19, ZNF768, ENSG00000285238, MYC, MT-ND4, TUBA1B, VAMP2, HID1, SELENBP1, ZNF607, CRYL1, NCOA3, ECD, GPS2, ISG20L2, LCMT2, WDR76, CNBP, NRCAM, ARF1, CTNND2, QSER1, TIAM1,
POLL, ZNF506, MON2, ERO1A, AKIRIN2, ZFAND6, XPO5, ATP6V0D1, UBR4, IRX5, PFKFB3, SF3B2, RNF19A, GABPB1, SETD1A, SSH3, MRPL3, MASTL, CERS6, PPP2R5D, TRPC4AP, ACAP2, PKM, IRF9, DOLK,
DDX5, BTBD3, PRRC2B, TNRC6B, SETDB1, OSBPL8, TRIM8, CDK9, FLNB, LARP4B, BAZ1A, MAP3K8, PGBD5, TUG1, SEC14L1, RAVER1, TMOD3, SPAST, CSTPP1, MADD, ZNF721, STIM2, NFYB, FUS, ZC3H15,
NCBP2AS2, IARS2, VARS1, PHLPP2, VPS11, NPLOC4, DUSP4, ZBTB44, ZNF79

microRNA: hsa-miR-135a-2-3p
